Antley-Bixler syndrome
Mus musculus, Rat Genome Database disease ontology annotations

A craniosynostosis that is characterized by radiohumeral synostosis present from the perinatal period.

Identifier: DOID:0081289
Synonyms: Antley and Bixler's syndrome; Antley-Bixler syndrome phenotype; combined partial deficiency of 17-hydroxylase and 21-hydroxylase; multisynostotic osteodysgenesis; multisynostotic osteodysgenesis with fractures; multisynostotic osteodysgenesis with long bone fractures
Parent terms: is a steroid inherited metabolic disorder; is a syndrome; is a craniosynostosis
Child terms with annotated genes: Antley-Bixler syndrome with disordered steroidogenesis (2); Antley-Bixler syndrome without disordered steroidogenesis (2)
Evidence codes: IMP mutant phenotype; ISO sequence orthology

Genes annotated directly (3):
- Fgfr2 (fibroblast growth factor receptor 2): ISO from ClinVar PMID:10067911; ISO PMID:10633130; ISO from CTD PMID:9605588
- Cyp51 (cytochrome P450, family 51): IMP PMID:21705796
- Por (cytochrome p450 oxidoreductase): ISO from CTD PMID:14758361; ISO from ClinVar PMID:14758361
